# autosomal recessive nonsyndromic deafness 29

Organism: Homo sapiens
Source: Alliance of Genome Resources disease annotations
Evidence codes: IAGP association of genotype and phenotype; IEA electronic annotation

An autosomal recessive nonsyndromic deafness that is characterized by prelingual onset with severe to profound, stable hearing loss and has material basis in mutation in the CLDN14 gene on chromosome 21q22.

Associated genes (1):
- CLDN14 (claudin 14): implicated via orthology, IEA based on Cldn14 (Mmu) | implicated, IAGP

Identifier: DOID:0110487
Synonyms: autosomal recessive deafness 29; AUTOSOMAL RECESSIVE NONSYNDROMIC HEARING LOSS 29; CLDN14-RELATED CONDITION; DFNB29
Parent terms: is a autosomal recessive nonsyndromic deafness
